Currarino syndrome
Danio rerio, Alliance of Genome Resources disease annotations

A syndrome characterized by anorectal malformations, a presacral mass, and partial sacral agenesis with intact first sacral vertebra that has material basis in heterozygous mutation in HLXB9 on chromosome 7q36.3.

Identifier: DOID:0111546
Synonyms: Currarino triad
Parent terms: is a autosomal dominant disease; is a syndrome; is a syringomyelia; is a Digestive System Abnormalities
Evidence codes: IEA electronic annotation

Associated genes (1):
- mnx1 (motor neuron and pancreas homeobox 1): implicated via orthology, IEA based on MNX1 (Hsa)
